# GNAS

Organism: Homo sapiens
Source: Enrichr library BioPlex 2017
Set type: proteins that physically interact with the named protein or belong to its complex
Resource: http://bioplex.hms.harvard.edu/

Genes (15):
- C1QBP (complement C1q binding protein)
- CPT2 (carnitine palmitoyltransferase 2)
- GNA12 (G protein subunit alpha 12)
- GNAL (G protein subunit alpha L)
- GNB1 (G protein subunit beta 1)
- GNB2 (G protein subunit beta 2)
- GNB4 (G protein subunit beta 4)
- GNG4 (G protein subunit gamma 4)
- GNG5 (G protein subunit gamma 5)
- MAGED2 (MAGE family member D2)
- METAP2 (methionyl aminopeptidase 2)
- NAP1L1 (nucleosome assembly protein 1 like 1)
- OCIAD1 (OCIA domain containing 1)
- RIC8B (RIC8 guanine nucleotide exchange factor B)
- TRO (trophinin)
